Organism: Gallus gallus
Source: miEAA, miRBase Seed family mature

microRNAs (1):
gga-miR-199-3p

microRNA set: ACAGUAG
